Gene set: GSPT1
Organism: Homo sapiens
Source: Harmonizome dataset MSigDB Cancer Gene Co-expression Modules
Set type: co-expressed gene
Association: gene-gene associations by co-expression of genes across collections of microarray samples
Measurement: gene expression by microarray or RNA-seq
G1 to S phase transition 1.  (NCBI Entrez Gene Database, 2935)
Link: http://www.broadinstitute.org/gsea/msigdb/cards/MORF_GSPT1

Genes (214):
AAAS AARS2 ABHD16A ACOT7 AGAP4 AHSA1 ALG8 ANKRA2 ANKRD10 AP2A1 APBB3 APOC4 ARFGAP1 ASB3 ATG2B ATG4B ATIC ATP2C1 B4GALT2 BAHD1 BAZ2A BCL2L1 BOD1L1 BRD9 BRPF3
BTRC C2CD5 C5orf24 CAND1 CCNB1 CCT5 CDC23 CDK4 CENPO CFAP298 CHD9 CHTOP CIZ1 CLEC16A CNPPD1 COG5 COMMD9 COPZ1 CPLANE1 CRNKL1 CS CSRNP2 CYCS DCTN4 DDX1
DHX36 DHX40 DYNC1I2 EDNRA EHBP1 EIF3B EIF4G1 EPC2 EPM2AIP1 ERAL1 EVI5L FAM168B FAN1 FEN1 FNTB FOXO3 G3BP1 GGCT GORASP1 GPBP1 GSPT1 HAT1 HCCS HECTD1 HECTD3
HGS HNRNPAB HSPA4 HSPA9 ING4 IPO5 IPO9 IQCK ISCA1 JKAMP KDM3B KHDC4 KIAA1191 KIDINS220 KLHL11 KLHL12 KMT2A KPNA2 LARP1 LIG3 LUC7L2 MAEA MAGOH MARK4 MED17
MEPCE METTL17 MFAP1 MFAP3 MFSD8 MICALL1 MRFAP1L1 MRPL19 MRPS5 MSL1 MTHFD1 MTMR4 MTMR7 MYO9A NAA10 NAA25 NAA30 NAB1 NAPG NF2 NFYA NGRN NHP2 NSDHL NUP133
OCIAD1 OSBPL2 OTUD6B PHC1 PHF10 PHF2 PJA2 POGZ PPIG PPM1B PPM1G PRDM4 PREP PRKRA PRMT1 PRRC2B PRXL2A PSMD9 RABGEF1 RABL2B RAD23B RALGAPA1 RAN RARS1 RBM6
RBM8A RMDN3 RNF126 RNF41 RPL7L1 SAP130 SCAMP3 SELENOI SETD1A SF3B2 SH2B1 SIN3A SLC35B2 SLC35E2A SMG7 SNRPA1 SNX15 SOCS4 SOD1 SS18L1 SSBP1 TAF9B TARDBP TBC1D10B TBCK
TEX261 THTPA TMEM106B TMEM120A TMEM245 TNPO2 TOMM40 TRAPPC14 TRIM33 TSEN34 TTC17 UBAP2L UBE2E3 UBR7 UFSP2 UNG UPF3A USP33 UTP3 VBP1 VDAC1 VEZT VPS26B VPS52 VPS53
WDR6 WNK1 WSB2 XPO6 XYLT2 ZBED1 ZFAND5 ZNF133 ZNF286A ZNF384 ZNF512 ZNF529 ZNF644 ZNF84
